# molybdenum cofactor sulfurtransferase activity

Organism: Danio rerio
Source: Gene Ontology annotations
Aspect: molecular function
Evidence codes: IBA biological aspect of ancestor; IEA electronic annotation; ISS sequence or structural similarity

Catalysis of the reaction: AH2 + L-cysteine + Mo-molybdopterin = A + H2O + L-alanine + thio-Mo-molybdopterin.

Genes annotated directly (1):
- mocos (molybdenum cofactor sulfurase): enables, IEA; ISS; IBA

Identifier: GO:0008265
Synonyms: Mo-molybdopterin cofactor sulfurase activity; Mo-molybdopterin cofactor sulphurase activity; molybdopterin cofactor sulfurase activity; molybdopterin synthase sulfurylase activity
Parent terms: is a sulfurtransferase activity
